GO term: U1 snRNA binding
Species: Sus scrofa
Database: Gene Ontology annotations
Description: Binding to a U1 small nuclear RNA (U1 snRNA).
Identifier: GO:0030619
Parent terms: is a snRNA binding
Aspect: molecular function
Evidence codes: IBA biological aspect of ancestor; IEA electronic annotation; ISS sequence or structural similarity

Genes annotated directly (8):
- A0A286ZN96: enables, IBA
- A0A287B019: enables, IBA
- COIL (coilin): enables, IBA
- GEMIN5 (gem nuclear organelle associated protein 5): enables, IEA
- ISG20 (interferon stimulated exonuclease gene 20): enables, IEA; ISS
- SNRNP70 (small nuclear ribonucleoprotein U1 subunit 70): enables, IEA; IBA
- SNRPA (small nuclear ribonucleoprotein polypeptide A): enables, IBA; IEA; ISS
- SNRPC (small nuclear ribonucleoprotein polypeptide C): enables, IEA
